Elevated expression in Brain excitatory neurons (cell type) (part 2 of 3)
Homo sapiens, Human Protein Atlas

Genes, continued:
- STUM: (cell type enhanced, 34.7 nCPM)
- TUT1: (cell type enhanced, 3.4 nCPM)
- ZNF707: (cell type enhanced, 3.4 nCPM)
- NKAIN3: (cell type enhanced, 268.8 nCPM)
- NXPH3 (neurexophilin 3): (cell type enhanced, 6.6 nCPM)
- STXBP5L: (cell type enhanced, 2144.9 nCPM)
- PHF24: (cell type enhanced, 20.2 nCPM)
- C2orf80: (cell type enhanced, 28.8 nCPM)
- ENSG00000279073: (cell type enhanced, 10.5 nCPM)
- ZNF502: (cell type enhanced, 6.9 nCPM)
- ZNF382: (cell type enhanced, 48.2 nCPM)
- RNF5: (cell type enhanced, 6.8 nCPM)
- CCK: (cell type enhanced, 93.5 nCPM)
- SSTR3: (cell type enhanced, 2.9 nCPM)
- RAB39B (RAB39B, member RAS oncogene family): (cell type enhanced, 10.5 nCPM)
- PRAG1: (cell type enhanced, 104.7 nCPM)
- DOC2B: (cell type enhanced, 16.5 nCPM)
- PRSS53: (cell type enhanced, 5.5 nCPM)
- NKD2: (cell type enhanced, 1.2 nCPM)
- A1BG: (cell type enhanced, 7.3 nCPM)
- LZTS3: (cell type enhanced, 61.4 nCPM)
- SLC52A2: (cell type enhanced, 13.2 nCPM)
- CADM3: (cell type enhanced, 109.7 nCPM)
- ADAMTS13: (cell type enhanced, 12.2 nCPM)
- PRMT8: (cell type enhanced, 43.3 nCPM)
- MRPS24: (cell type enhanced, 19.9 nCPM)
- CASP8AP2: (cell type enhanced, 40.4 nCPM)
- ACOT6: (cell type enhanced, 5.2 nCPM)
- PDE4C: (cell type enhanced, 6.1 nCPM)
- RIMKLA: (cell type enhanced, 42.2 nCPM)
- APC2: (cell type enhanced, 44.0 nCPM)
- LENG8: (cell type enhanced, 76.0 nCPM)
- TSPAN18: (cell type enhanced, 42.2 nCPM)
- WDR97: (cell type enhanced, 10.5 nCPM)
- HSPA12A: (cell type enhanced, 240.1 nCPM)
- ARHGDIG (Rho GDP dissociation inhibitor gamma): (cell type enhanced, 48.9 nCPM)
- NOVA1: (cell type enhanced, 778.2 nCPM)
- EEF1A2: (cell type enhanced, 113.4 nCPM)
- TNR: (cell type enhanced, 319.5 nCPM)
- GRP: (cell type enhanced, 6.8 nCPM)
- ZYX: (cell type enhanced, 23.8 nCPM)
- EEF1AKMT4: (cell type enhanced, 2.4 nCPM)
- ROBO2: (cell type enhanced, 1735.5 nCPM)
- TCAF1: (cell type enhanced, 60.7 nCPM)
- ZNF23: (group enriched, 13.7 nCPM)
- ADGRB3: (cell type enhanced, 4026.4 nCPM)
- PEX26: (cell type enhanced, 21.2 nCPM)
- PTPN5: (group enriched, 48.0 nCPM)
- SCAMP5: (cell type enhanced, 107.4 nCPM)
- CADPS: (cell type enhanced, 943.5 nCPM)
- SYNJ2BP: (cell type enhanced, 1.6 nCPM)
- DCX: (cell type enhanced, 32.2 nCPM)
- ZNF831: (cell type enhanced, 32.9 nCPM)
- NEU1: (cell type enhanced, 10.3 nCPM)
- NEUROD2: (group enriched, 38.2 nCPM)
- ZIC5: (group enriched, 19.0 nCPM)
- ATL1: (cell type enhanced, 159.9 nCPM)
- KCNIP4: (cell type enhanced, 9555.2 nCPM)
- STX16: (group enriched, 39.5 nCPM)
- SLIT1: (cell type enhanced, 133.9 nCPM)
- TRO (trophinin): (cell type enhanced, 17.4 nCPM)
- PIGS: (cell type enhanced, 16.1 nCPM)
- AIRE: (cell type enhanced, 1.8 nCPM)
- WNT3: (cell type enhanced, 8.5 nCPM)
- RAB37: (cell type enhanced, 88.1 nCPM)
- KCNC2: (cell type enhanced, 218.1 nCPM)
- ENC1: (cell type enhanced, 197.3 nCPM)
- GRIN2C: (cell type enhanced, 32.4 nCPM)
- TMEM145: (cell type enhanced, 47.5 nCPM)
- SULT1A3: (cell type enhanced, 3.7 nCPM)
- B4GALNT4: (cell type enhanced, 38.6 nCPM)
- POLR3E: (cell type enhanced, 16.9 nCPM)
- SEZ6L2: (cell type enhanced, 138.1 nCPM)
- KNDC1: (cell type enhanced, 69.7 nCPM)
- CDR2: (cell type enhanced, 88.3 nCPM)
- RAPGEF6: (cell type enhanced, 297.3 nCPM)
- GRIK2: (cell type enhanced, 2424.8 nCPM)
- HECW1: (cell type enhanced, 339.5 nCPM)
- RAD50: (group enriched, 87.2 nCPM)
- ADAMTS19: (cell type enhanced, 103.7 nCPM)
- TRPM2: (cell type enhanced, 49.3 nCPM)
- ADGRL3: (cell type enhanced, 1494.7 nCPM)
- NLGN4Y: (cell type enhanced, 386.6 nCPM)
- FGF3: (cell type enriched, 2.2 nCPM)
- GALNT16: (cell type enhanced, 39.3 nCPM)
- ALKBH6: (cell type enhanced, 12.0 nCPM)
- SLC33A1 (solute carrier family 33 member 1): (cell type enhanced, 29.0 nCPM)
- ASIC2: (cell type enhanced, 86.2 nCPM)
- NKAIN2: (cell type enhanced, 2467.6 nCPM)
- DGKG: (cell type enhanced, 303.4 nCPM)
- ADGRL2 (adhesion G protein-coupled receptor L2): (cell type enhanced, 517.2 nCPM)
- LGI1: (cell type enhanced, 73.3 nCPM)
- WDR17: (cell type enhanced, 224.6 nCPM)
- SLC22A31: (cell type enhanced, 29.8 nCPM)
- KIF5A (kinesin family member 5A): (cell type enhanced, 98.4 nCPM)
- SEPTIN5 (septin 5): (cell type enhanced, 42.0 nCPM)
- GABRB1: (cell type enhanced, 481.8 nCPM)
- KRTAP5-11: (cell type enhanced, 1.9 nCPM)
- MC1R: (cell type enhanced, 3.3 nCPM)
- TUBB4A: (cell type enhanced, 96.2 nCPM)
- LRTM2: (group enriched, 9.4 nCPM)
- CLIP3: (cell type enhanced, 51.8 nCPM)
- SCN8A: (cell type enhanced, 367.3 nCPM)
- SRRM3: (cell type enhanced, 230.2 nCPM)
- MMP17: (cell type enhanced, 51.1 nCPM)
- COL13A1: (cell type enhanced, 21.2 nCPM)
- CAMK2A: (cell type enhanced, 227.9 nCPM)
- ACACA: (cell type enhanced, 278.5 nCPM)
- ZNF343: (cell type enhanced, 16.6 nCPM)
- ST8SIA2: (cell type enhanced, 9.1 nCPM)
- JAKMIP1: (group enriched, 102.6 nCPM)
- GABRA6 (gamma-aminobutyric acid type A receptor subunit alpha6): (group enriched, 87.7 nCPM)
- NCDN: (cell type enhanced, 63.8 nCPM)
- MAP2 (microtubule associated protein 2): (cell type enhanced, 919.9 nCPM)
- CNIH2: (cell type enhanced, 37.0 nCPM)
- ELAVL3: (group enriched, 133.2 nCPM)
- ZNF667: (cell type enhanced, 45.1 nCPM)
- TBC1D30: (cell type enhanced, 44.9 nCPM)
- SYT13: (cell type enhanced, 42.3 nCPM)
- PANX2: (cell type enhanced, 35.9 nCPM)
- RNF31: (group enriched, 13.8 nCPM)
- ROBO1: (cell type enhanced, 1017.0 nCPM)
- SEPTIN3: (cell type enhanced, 55.5 nCPM)
- KCNT1: (cell type enhanced, 49.2 nCPM)
- KHDC1 (KH domain containing 1): (cell type enhanced, 50.3 nCPM)
- PPIP5K1: (cell type enhanced, 68.8 nCPM)
- UBE2QL1 (ubiquitin conjugating enzyme E2 QL1): (cell type enhanced, 54.5 nCPM)
- AKT3: (cell type enhanced, 759.9 nCPM)
- DEFB109B: (cell type enhanced, 1.1 nCPM)
- KLHL1 (kelch like family member 1): (cell type enhanced, 105.6 nCPM)
- ZMYM6: (cell type enhanced, 42.7 nCPM)
- KIF26B: (cell type enhanced, 167.8 nCPM)
- TNXB: (cell type enhanced, 5.6 nCPM)
- DACT1: (cell type enhanced, 3.6 nCPM)
- TRIM69: (cell type enhanced, 28.3 nCPM)
- RGS7: (cell type enhanced, 1531.1 nCPM)
- MED17: (cell type enhanced, 32.2 nCPM)
- DDX47: (cell type enhanced, 10.2 nCPM)
- GET4: (group enriched, 14.6 nCPM)
- BRSK1: (cell type enhanced, 43.8 nCPM)
- FAXC: (cell type enhanced, 71.9 nCPM)
- LHFPL4: (cell type enhanced, 94.7 nCPM)
- PHACTR3: (cell type enhanced, 215.0 nCPM)
- CHD5: (cell type enhanced, 78.7 nCPM)
- SLC37A4: (cell type enhanced, 4.5 nCPM)
- KRT222: (cell type enhanced, 1.0 nCPM)
- UNC5D: (cell type enhanced, 464.8 nCPM)
- CNNM1: (cell type enhanced, 62.8 nCPM)
- C11orf87: (group enriched, 46.7 nCPM)
- ZIC1: (cell type enhanced, 143.8 nCPM)
- ZNF229: (cell type enhanced, 7.2 nCPM)
- SEZ6: (cell type enhanced, 41.0 nCPM)
- ACP7: (group enriched, 7.0 nCPM)
- SDHA: (cell type enhanced, 46.0 nCPM)
- FAM163B: (cell type enhanced, 22.2 nCPM)
- DNAJC6: (cell type enhanced, 320.7 nCPM)
- SLC9A5: (cell type enhanced, 17.5 nCPM)
- RGS11: (cell type enhanced, 43.7 nCPM)
- PSEN2: (cell type enhanced, 7.7 nCPM)
- RABGEF1: (group enriched, 195.5 nCPM)
- NHLH2: (cell type enhanced, 8.0 nCPM)
- TSNAX: (group enriched, 38.6 nCPM)
- ADGRB2: (cell type enhanced, 47.6 nCPM)
- PRORP (protein only RNase P catalytic subunit): (group enriched, 48.4 nCPM)
- GPR162: (cell type enhanced, 43.5 nCPM)
- TNKS (tankyrase): (cell type enhanced, 290.2 nCPM)
- SH3BGR (SH3 domain binding glutamate rich protein): (cell type enhanced, 9.1 nCPM)
- SLITRK4: (cell type enhanced, 48.5 nCPM)
- AP3B2: (cell type enhanced, 82.8 nCPM)
- NRG3: (cell type enhanced, 3001.3 nCPM)
- JPH3: (cell type enhanced, 62.5 nCPM)
- PHYHIP: (cell type enhanced, 88.7 nCPM)
- RASA3: (cell type enhanced, 29.3 nCPM)
- TIMM22: (cell type enhanced, 12.0 nCPM)
- ENSG00000286015: (cell type enhanced, 11.0 nCPM)
- KRT31: (cell type enhanced, 5.3 nCPM)
- TSPAN7: (cell type enhanced, 283.8 nCPM)
- CDH12: (cell type enhanced, 564.5 nCPM)
- ZNF222: (cell type enhanced, 4.3 nCPM)
- ALDOA: (cell type enhanced, 129.7 nCPM)
- SMCR8 (SMCR8-C9orf72 complex subunit): (cell type enhanced, 6.0 nCPM)
- KCNN1: (cell type enhanced, 12.4 nCPM)
- CDH8 (cadherin 8): (cell type enhanced, 362.9 nCPM)
- PLCB1: (cell type enhanced, 1192.4 nCPM)
- MRM2: (cell type enhanced, 8.2 nCPM)
- WSCD2: (cell type enhanced, 92.3 nCPM)
- KCNJ12: (cell type enhanced, 19.2 nCPM)
- ABCF2: (group enriched, 15.0 nCPM)
- NME2: (cell type enhanced, 39.5 nCPM)
- PRKACA: (cell type enhanced, 34.9 nCPM)
- C1QTNF4: (cell type enhanced, 27.5 nCPM)
- LRP6: (cell type enhanced, 71.7 nCPM)
- AK5: (cell type enhanced, 371.1 nCPM)
- PCDHA5 (protocadherin alpha 5): (cell type enhanced, 2.8 nCPM)
- BOLA2B: (cell type enhanced, 4.7 nCPM)
- ZNF35: (cell type enhanced, 10.9 nCPM)
- COL26A1: (cell type enhanced, 64.3 nCPM)
- NUAK1: (cell type enhanced, 85.0 nCPM)
- SLC7A14: (cell type enhanced, 101.5 nCPM)
- OSBPL6: (cell type enhanced, 271.0 nCPM)
- CDH7: (cell type enhanced, 114.5 nCPM)
- NRN1L: (cell type enhanced, 1.5 nCPM)
- NLGN2: (group enriched, 28.1 nCPM)
- CHL1: (cell type enhanced, 356.9 nCPM)
- LRFN5 (leucine rich repeat and fibronectin type III domain containing 5): (cell type enhanced, 634.5 nCPM)
- PRICKLE1 (prickle planar cell polarity protein 1): (cell type enhanced, 241.7 nCPM)
- ADORA1: (cell type enhanced, 21.9 nCPM)
- FAT2: (cell type enhanced, 110.4 nCPM)
- CNTNAP5: (cell type enhanced, 683.3 nCPM)
- DHRS11: (cell type enhanced, 10.5 nCPM)
- KCND3: (cell type enhanced, 241.2 nCPM)
- HAUS7: (cell type enhanced, 10.1 nCPM)
- RIMS2: (cell type enhanced, 1451.5 nCPM)
- ZBTB22: (cell type enhanced, 3.5 nCPM)
- MEGF11: (cell type enhanced, 134.4 nCPM)
- H2AC25 (H2A clustered histone 25): (cell type enhanced, 13.1 nCPM)
- CHRNB1: (cell type enhanced, 2.1 nCPM)
- KCNJ4: (cell type enhanced, 11.0 nCPM)
- SHISA9: (cell type enhanced, 423.6 nCPM)
- GAL3ST3: (cell type enhanced, 3.9 nCPM)
- ENSG00000260836: (cell type enhanced, 1.6 nCPM)
- MANSC1: (cell type enhanced, 18.4 nCPM)
- EXOSC3: (cell type enhanced, 32.5 nCPM)
- RASGEF1A: (cell type enhanced, 29.2 nCPM)
- GABBR1 (gamma-aminobutyric acid type B receptor subunit 1): (cell type enhanced, 97.1 nCPM)
- EIF4A1: (cell type enhanced, 37.8 nCPM)
- SEMA7A: (cell type enhanced, 11.7 nCPM)
- GNAO1: (cell type enhanced, 233.9 nCPM)
- RAB3C: (cell type enhanced, 190.5 nCPM)
- DDX39B: (group enriched, 54.4 nCPM)
- GARNL3: (cell type enhanced, 203.5 nCPM)
- NAP1L2 (nucleosome assembly protein 1 like 2): (cell type enhanced, 36.6 nCPM)
- SYT7: (cell type enhanced, 73.7 nCPM)
- GRIK4: (cell type enhanced, 134.9 nCPM)
- PTP4A3: (cell type enhanced, 6.7 nCPM)
- SOX11: (cell type enhanced, 4.6 nCPM)
- FSTL4: (cell type enhanced, 180.5 nCPM)
- FGF22 (fibroblast growth factor 22): (cell type enhanced, 4.7 nCPM)
- BMERB1: (cell type enhanced, 129.8 nCPM)
- TMOD2: (cell type enhanced, 134.5 nCPM)
- KCNIP3: (cell type enhanced, 25.8 nCPM)
- CENATAC: (cell type enhanced, 65.9 nCPM)
- RNF103: (cell type enhanced, 57.8 nCPM)
- TMEM178A: (cell type enhanced, 210.2 nCPM)
- STRADA: (cell type enhanced, 59.6 nCPM)
- PILRB (paired immunoglobin like type 2 receptor beta): (cell type enhanced, 54.1 nCPM)
- AKAIN1 (A-kinase anchor inhibitor 1): (cell type enhanced, 28.5 nCPM)
- LRRC3B: (cell type enhanced, 140.0 nCPM)
- VMA12: (cell type enhanced, 12.9 nCPM)
- CALN1: (cell type enhanced, 897.4 nCPM)
- PNMA8C: (cell type enhanced, 12.8 nCPM)
- NRG1: (cell type enhanced, 1455.5 nCPM)
- NTM: (cell type enhanced, 1042.3 nCPM)
- MYO19: (cell type enhanced, 33.8 nCPM)
- URGCP: (cell type enhanced, 116.9 nCPM)
- L1CAM: (cell type enhanced, 32.9 nCPM)
- SURF6: (cell type enhanced, 10.1 nCPM)
- GLB1L3: (cell type enhanced, 33.5 nCPM)
- CPEB1: (cell type enhanced, 27.7 nCPM)
- SYT5: (cell type enhanced, 33.2 nCPM)
- DCC: (cell type enhanced, 744.0 nCPM)
- ZNF280B: (cell type enhanced, 20.3 nCPM)
- TMEM178B: (cell type enhanced, 530.3 nCPM)
- RIGI: (cell type enhanced, 21.1 nCPM)
- VPS11: (cell type enhanced, 13.6 nCPM)
- KCNH3: (cell type enhanced, 50.0 nCPM)
- CDON: (cell type enhanced, 125.4 nCPM)
- CFC1: (cell type enhanced, 6.7 nCPM)
- LSMEM1: (cell type enhanced, 8.1 nCPM)
- ZNF285 (zinc finger protein 285): (group enriched, 10.4 nCPM)
- ADCY1: (cell type enhanced, 170.1 nCPM)
- ITGA8: (cell type enhanced, 87.2 nCPM)
- ATG9A: (cell type enhanced, 17.8 nCPM)
- RRN3: (cell type enhanced, 18.7 nCPM)
- INSYN1: (cell type enhanced, 8.2 nCPM)
- SERPINI1: (cell type enhanced, 130.5 nCPM)
- LY6G5B: (group enriched, 6.5 nCPM)
- HPCA: (cell type enhanced, 55.3 nCPM)
- MAP1LC3B2: (cell type enhanced, 16.6 nCPM)
- BRINP2: (cell type enhanced, 112.7 nCPM)
- WBP1: (cell type enhanced, 12.1 nCPM)
- NGB: (cell type enhanced, 7.1 nCPM)
- MYT1L: (cell type enhanced, 721.1 nCPM)
- ISY1: (cell type enhanced, 15.0 nCPM)
- PCDHGB4: (cell type enhanced, 4.0 nCPM)
- SGPL1: (cell type enhanced, 38.2 nCPM)
- ZNF197: (cell type enhanced, 39.8 nCPM)
- MGAT5B: (cell type enhanced, 29.3 nCPM)
- AGAP6: (cell type enhanced, 14.7 nCPM)
- SRCIN1: (cell type enhanced, 99.8 nCPM)
- KCNK9 (potassium two pore domain channel subfamily K member 9): (cell type enhanced, 46.0 nCPM)
- LINGO2 (leucine rich repeat and Ig domain containing 2): (cell type enhanced, 808.5 nCPM)
- ARK2C: (cell type enhanced, 78.8 nCPM)
- CNRIP1: (cell type enhanced, 76.8 nCPM)
- NSF: (cell type enhanced, 150.3 nCPM)
- GDAP1: (cell type enhanced, 448.0 nCPM)
- RBM14: (group enriched, 33.5 nCPM)
- NHSL2: (cell type enhanced, 112.0 nCPM)
- PCDHGB6: (cell type enhanced, 2.8 nCPM)
- OPCML: (cell type enhanced, 2290.3 nCPM)
- PABPN1: (cell type enhanced, 112.7 nCPM)
- GNG10: (cell type enhanced, 17.8 nCPM)
- AGPAT5: (cell type enhanced, 60.5 nCPM)
- IQCJ: (cell type enhanced, 133.7 nCPM)
- RSPO2: (cell type enhanced, 34.5 nCPM)
- TRIM26: (cell type enhanced, 23.5 nCPM)
- KCNK12: (cell type enhanced, 42.8 nCPM)
- NREP: (cell type enhanced, 172.9 nCPM)
- SH3GL2: (cell type enhanced, 549.9 nCPM)
- KCNJ9: (cell type enhanced, 21.9 nCPM)
- GLRB: (cell type enhanced, 124.2 nCPM)
- CA10: (cell type enhanced, 744.3 nCPM)
- ZBTB18: (cell type enhanced, 155.7 nCPM)
- ATRNL1: (cell type enhanced, 907.1 nCPM)
- CAMKK1: (cell type enhanced, 64.6 nCPM)
- PIK3R2: (group enriched, 13.7 nCPM)
- SNTG1: (cell type enhanced, 1279.3 nCPM)
- SCG5: (cell type enhanced, 124.5 nCPM)
- COL11A2: (cell type enhanced, 5.5 nCPM)
- TAP2: (cell type enhanced, 7.8 nCPM)
- CTIF: (cell type enhanced, 121.4 nCPM)
- JPH1: (cell type enhanced, 106.2 nCPM)
- IL16: (cell type enhanced, 86.4 nCPM)
- PPM1E: (cell type enhanced, 657.4 nCPM)
- RWDD3: (cell type enhanced, 20.3 nCPM)
- ST8SIA3 (ST8 alpha-N-acetyl-neuraminide alpha-2,8-sialyltransferase 3): (cell type enhanced, 71.3 nCPM)
- NPIPB3: (cell type enhanced, 3.8 nCPM)
- NPIPA5: (cell type enhanced, 1.2 nCPM)
- TECTA: (cell type enhanced, 12.8 nCPM)
- ASPRV1: (cell type enhanced, 1.0 nCPM)
- RSPO3: (cell type enhanced, 26.8 nCPM)
- PPFIA2: (cell type enhanced, 1143.9 nCPM)
- ZNF804A: (cell type enhanced, 401.4 nCPM)
- NTRK2: (cell type enhanced, 502.7 nCPM)
- NPY5R: (cell type enhanced, 4.1 nCPM)
- STX1B: (cell type enhanced, 60.5 nCPM)
- DCHS2: (cell type enhanced, 26.8 nCPM)
- RHBDL1: (cell type enhanced, 38.2 nCPM)
- RAB24: (cell type enhanced, 35.5 nCPM)
- PRRT2: (cell type enhanced, 57.6 nCPM)
- FRRS1L: (cell type enhanced, 191.7 nCPM)
- SCAMP3: (cell type enhanced, 16.2 nCPM)
- LRCH4: (cell type enhanced, 13.4 nCPM)
- ACAP3: (cell type enhanced, 91.3 nCPM)
- GALNT18: (cell type enhanced, 280.9 nCPM)
- SRRM4 (serine/arginine repetitive matrix 4): (cell type enhanced, 330.0 nCPM)
- DCLK2: (cell type enhanced, 232.5 nCPM)
- KYAT1 (kynurenine aminotransferase 1): (cell type enhanced, 43.2 nCPM)
- NRN1: (cell type enhanced, 94.0 nCPM)
- AJAP1: (cell type enhanced, 53.6 nCPM)
- ZNF883: (cell type enhanced, 33.7 nCPM)
- ST6GAL2: (cell type enhanced, 57.1 nCPM)
- RUNX1T1: (cell type enhanced, 516.2 nCPM)
- MDGA2: (cell type enhanced, 1067.3 nCPM)
- GFOD1 (Gfo/Idh/MocA-like oxidoreductase domain containing 1): (cell type enhanced, 196.2 nCPM)
- ANKRD18B: (cell type enhanced, 27.6 nCPM)
- GPR19: (cell type enhanced, 20.9 nCPM)
- CHRM3: (cell type enhanced, 469.0 nCPM)
- ZNF66: (cell type enhanced, 23.2 nCPM)
- DUS4L: (cell type enhanced, 6.4 nCPM)
- PDCD6: (cell type enhanced, 57.0 nCPM)
- C17orf78: (cell type enhanced, 3.3 nCPM)
- ATCAY (ATCAY kinesin light chain interacting caytaxin): (cell type enhanced, 81.2 nCPM)
- MTCL1 (microtubule crosslinking factor 1): (cell type enhanced, 240.1 nCPM)
- KHDRBS2: (cell type enhanced, 761.9 nCPM)
- VWA5B2: (cell type enhanced, 43.7 nCPM)
- NEIL2: (cell type enhanced, 10.8 nCPM)
- ALG9: (cell type enhanced, 29.5 nCPM)
- MISO1: (cell type enhanced, 23.9 nCPM)
- LRRC7: (cell type enhanced, 1307.9 nCPM)
- RTP5: (group enriched, 7.0 nCPM)
- GABBR2: (cell type enhanced, 371.5 nCPM)
- SPHKAP: (group enriched, 425.1 nCPM)
- GALT: (cell type enhanced, 22.5 nCPM)
- NYAP2: (cell type enhanced, 138.0 nCPM)
- GRM7: (cell type enhanced, 1036.8 nCPM)
- CNTN5: (cell type enhanced, 1090.7 nCPM)
- TUBB3 (tubulin beta 3 class III): (group enriched, 88.3 nCPM)
- SLC22A17: (cell type enhanced, 121.2 nCPM)
- AS3MT: (cell type enhanced, 14.0 nCPM)
- MISP3: (cell type enhanced, 14.4 nCPM)
- ST6GALNAC6: (cell type enhanced, 14.3 nCPM)
- PDXP: (group enriched, 35.4 nCPM)
- KALRN: (cell type enhanced, 972.0 nCPM)
- NCAM1: (cell type enhanced, 590.3 nCPM)
- CEP63: (cell type enhanced, 62.9 nCPM)
- CARMIL2: (cell type enhanced, 27.0 nCPM)
- DNM3: (cell type enhanced, 807.0 nCPM)
- ANKHD1: (group enriched, 127.1 nCPM)
- GABRQ: (cell type enhanced, 7.9 nCPM)
- PTCHD4: (cell type enhanced, 67.4 nCPM)
- SLIT3: (cell type enhanced, 566.7 nCPM)
- CFP: (cell type enhanced, 2.1 nCPM)
- TM9SF1: (group enriched, 8.5 nCPM)
- CEP170: (cell type enhanced, 153.9 nCPM)
- LORICRIN: (cell type enhanced, 2.6 nCPM)
- PAK3: (cell type enhanced, 354.1 nCPM)
- PTCHD1: (cell type enhanced, 64.4 nCPM)
- PLPPR5: (cell type enhanced, 79.2 nCPM)
- SRSF6: (cell type enhanced, 51.2 nCPM)
- BCL11B: (cell type enhanced, 91.1 nCPM)
- ADCYAP1R1: (cell type enhanced, 25.1 nCPM)
- ICAM5: (cell type enhanced, 28.5 nCPM)
- TNK1 (tyrosine kinase non receptor 1): (cell type enhanced, 2.4 nCPM)
- TREX1: (cell type enhanced, 4.0 nCPM)
- PPT2: (cell type enhanced, 6.7 nCPM)
- CDIP1: (cell type enhanced, 38.0 nCPM)
- LRRTM4: (cell type enhanced, 1982.3 nCPM)
- MDGA1: (cell type enhanced, 50.5 nCPM)
- CCDC144A: (cell type enhanced, 76.3 nCPM)
- QRFPR: (cell type enhanced, 4.2 nCPM)
- PLCH2: (cell type enhanced, 29.2 nCPM)
- GBGT1: (cell type enhanced, 3.2 nCPM)
- NDST3: (cell type enhanced, 310.5 nCPM)
- PTGR2: (cell type enhanced, 12.5 nCPM)
- VWC2L: (cell type enhanced, 59.4 nCPM)
- BCKDHA: (cell type enhanced, 7.8 nCPM)
- ELMOD1: (cell type enhanced, 135.9 nCPM)
- RTN1: (cell type enhanced, 691.7 nCPM)
- STMN4: (cell type enhanced, 41.1 nCPM)
- EDIL3: (cell type enhanced, 475.9 nCPM)
- GPR176: (cell type enhanced, 48.4 nCPM)
- KCNN2: (cell type enhanced, 172.6 nCPM)
- GTF2H4: (cell type enhanced, 7.1 nCPM)
- TPD52L2: (cell type enhanced, 32.2 nCPM)
- RFLNA: (cell type enhanced, 66.1 nCPM)
- PHACTR1: (cell type enhanced, 1327.4 nCPM)
- NOL4: (cell type enhanced, 225.4 nCPM)
- C8orf34: (cell type enhanced, 271.6 nCPM)
- SLC35F3: (cell type enhanced, 450.7 nCPM)
- ETV1 (ETS variant transcription factor 1): (cell type enhanced, 256.6 nCPM)
- NGRN: (cell type enhanced, 5.1 nCPM)
- STXBP1: (cell type enhanced, 304.0 nCPM)
- NETO2: (cell type enhanced, 83.2 nCPM)
- RBM34: (cell type enhanced, 17.5 nCPM)
- ZCCHC18: (cell type enhanced, 4.3 nCPM)
- TRAPPC5: (cell type enhanced, 31.5 nCPM)
- TMEM132E: (cell type enhanced, 8.7 nCPM)
- ARHGAP20: (cell type enhanced, 112.8 nCPM)
- DEPDC5: (group enriched, 39.3 nCPM)
- CRHR1: (cell type enriched, 35.3 nCPM)
- ZNF497: (cell type enhanced, 5.5 nCPM)
- ADAM23: (cell type enhanced, 344.4 nCPM)
- SV2A: (cell type enhanced, 84.1 nCPM)
- DPF1: (cell type enhanced, 26.0 nCPM)
- BX664615.2: (cell type enhanced, 5.9 nCPM)
- EDC4: (cell type enhanced, 15.2 nCPM)
- ABCG4: (cell type enhanced, 7.9 nCPM)
- LRRTM2: (cell type enhanced, 23.5 nCPM)
- TMEM35A: (cell type enhanced, 33.5 nCPM)
- GPR22: (cell type enhanced, 41.7 nCPM)
- PLEKHM1: (cell type enhanced, 19.8 nCPM)
- BGLAP: (cell type enhanced, 2.1 nCPM)
- PAK5: (cell type enhanced, 248.2 nCPM)
- OR2M3: (cell type enhanced, 3.4 nCPM)
- POLA2: (cell type enhanced, 7.6 nCPM)
- SYT14: (cell type enhanced, 266.0 nCPM)
- CBY3: (cell type enhanced, 2.8 nCPM)
- BRINP3: (cell type enhanced, 388.8 nCPM)
- TRIM46: (cell type enhanced, 20.3 nCPM)
- MGAT4C: (cell type enhanced, 377.4 nCPM)
- TMEM59L: (cell type enhanced, 194.4 nCPM)
- DLGAP2: (group enriched, 864.3 nCPM)
- CRELD1: (cell type enhanced, 44.5 nCPM)
- UNC79: (cell type enhanced, 588.9 nCPM)
- INO80B: (cell type enhanced, 5.3 nCPM)
- CLSTN2: (cell type enhanced, 566.4 nCPM)
- LTB4R: (cell type enhanced, 2.0 nCPM)
- PRRT1: (cell type enhanced, 27.4 nCPM)
- ALDOC (aldolase, fructose-bisphosphate C): (group enriched, 33.9 nCPM)
- CHRM2: (cell type enhanced, 56.0 nCPM)
- RNF187: (cell type enhanced, 33.1 nCPM)
- GPR137C: (cell type enhanced, 153.7 nCPM)
- COQ8A: (cell type enhanced, 51.9 nCPM)
- MRAP2: (cell type enhanced, 35.1 nCPM)
- GRIK5: (cell type enhanced, 66.0 nCPM)
- KIAA0319: (cell type enhanced, 157.5 nCPM)
- ZNF251: (cell type enhanced, 75.2 nCPM)
- CNTN1: (cell type enhanced, 1217.3 nCPM)
- CHKB: (cell type enhanced, 39.1 nCPM)
- ASNS: (cell type enhanced, 59.7 nCPM)
- PLSCR3: (group enriched, 4.8 nCPM)
- FSTL5: (cell type enhanced, 1052.5 nCPM)
- NETO1: (cell type enhanced, 195.1 nCPM)
- GRIN2B: (cell type enhanced, 677.9 nCPM)
- TCP10L (t-complex 10 like): (cell type enhanced, 64.8 nCPM)
- PNMA2: (cell type enhanced, 67.8 nCPM)
- HS3ST2 (heparan sulfate-glucosamine 3-sulfotransferase 2): (cell type enhanced, 51.2 nCPM)
- ENSG00000266202: (cell type enhanced, 14.8 nCPM)
- ATP8A2: (cell type enhanced, 814.7 nCPM)
- CORO6: (cell type enhanced, 43.4 nCPM)
- ARL17B: (cell type enhanced, 130.7 nCPM)
- TRIM2: (cell type enhanced, 321.3 nCPM)
- SOBP: (cell type enhanced, 320.9 nCPM)
- CACNG8: (cell type enhanced, 76.2 nCPM)
- GRIA4: (cell type enhanced, 828.9 nCPM)
- HYPK: (group enriched, 25.1 nCPM)
- DHPS: (cell type enhanced, 22.7 nCPM)
- PPP3CA: (cell type enhanced, 1219.9 nCPM)
- ANKS6: (cell type enhanced, 73.2 nCPM)
- MAPT (microtubule associated protein tau): (group enriched, 320.3 nCPM)
- CENPVL3: (cell type enhanced, 1.5 nCPM)
- OOSP1: (cell type enhanced, 1.2 nCPM)
- SMG8: (cell type enhanced, 4.2 nCPM)
- KLHL3: (cell type enhanced, 158.9 nCPM)
- UNC13C: (cell type enhanced, 772.5 nCPM)
- OPN4: (group enriched, 3.2 nCPM)
- ANKRD30B: (cell type enhanced, 35.7 nCPM)
- NEGR1: (cell type enhanced, 1921.0 nCPM)
- GTF2H1: (cell type enhanced, 46.5 nCPM)
- TM6SF2: (cell type enhanced, 1.2 nCPM)
- RAPGEF4 (Rap guanine nucleotide exchange factor 4): (cell type enhanced, 450.3 nCPM)
- AGAP5: (cell type enhanced, 9.2 nCPM)
- SLC8A3: (cell type enhanced, 83.0 nCPM)
- CMTM1: (cell type enhanced, 13.6 nCPM)
- MEIS3: (cell type enhanced, 58.1 nCPM)
- PDE10A: (cell type enhanced, 719.9 nCPM)
- MICB: (cell type enhanced, 1.6 nCPM)
- KDM4A: (cell type enhanced, 28.5 nCPM)
- TOP3A: (cell type enhanced, 28.2 nCPM)
- NIM1K (NIM1 serine/threonine protein kinase): (cell type enhanced, 50.2 nCPM)
- PSMA6: (group enriched, 48.7 nCPM)
- KIAA0408: (cell type enhanced, 45.1 nCPM)
- MAS1 (MAS1 proto-oncogene, G protein-coupled receptor): (cell type enriched, 8.1 nCPM)
- NDUFS1: (cell type enhanced, 113.3 nCPM)
- ASPHD2: (cell type enhanced, 26.5 nCPM)
- FAM220A: (cell type enhanced, 3.3 nCPM)
- NPTXR: (cell type enhanced, 100.9 nCPM)
- SPOUT1: (cell type enhanced, 7.2 nCPM)
- MAGEC3 (MAGE family member C3): (cell type enhanced, 12.5 nCPM)
- SNAP25: (cell type enhanced, 1191.9 nCPM)
- CATSPER2: (cell type enhanced, 154.4 nCPM)
- NXPH4: (cell type enhanced, 7.7 nCPM)
- NEXMIF: (cell type enhanced, 127.3 nCPM)
- RCAN1: (cell type enhanced, 49.7 nCPM)
- MRPL45: (cell type enhanced, 15.9 nCPM)
- ANKRD34A: (cell type enhanced, 7.0 nCPM)
- GABRB3 (gamma-aminobutyric acid type A receptor subunit beta3): (cell type enhanced, 649.5 nCPM)
